Organism: Sus scrofa
Source: Gene Ontology annotations
Aspect: biological process
Evidence codes: IEA electronic annotation

Genes annotated directly (1):
- SLC33A1 (solute carrier family 33 member 1): involved in, IEA

GO term: acetyl-CoA transmembrane transport
The process in which acetyl-CoA is transported across a membrane. Acetyl-CoA is a derivative of coenzyme A in which the sulfhydryl group is acetylated; it is a metabolite derived from several pathways (e.g. glycolysis, fatty acid oxidation, amino-acid catabolism) and is further metabolized by the tricarboxylic acid cycle. It is a key intermediate in lipid and terpenoid biosynthesis.
Identifier: GO:0035348
Synonyms: acetyl-CoA membrane transport
Parent terms: is a acetyl-CoA transport; is a purine-containing compound transmembrane transport
